Organism: Homo sapiens
Source: DisGeNET, curated associations
Class: Neoplastic Process

Associated genes (6):
- APC (APC regulator of Wnt signaling pathway): score 0.70; CGI; 0 papers
- CTNNB1 (catenin beta 1): score 0.70; CGI, CTD; 1 papers
- IGF2 (insulin like growth factor 2): score 0.70; CTD; 1 papers
- PCNA (proliferating cell nuclear antigen): score 0.51; CTD; 1 papers
- TGFA (transforming growth factor alpha): score 0.51; CTD; 1 papers
- AXIN1 (axin 1): score 0.31; CGI; 0 papers

Disease: Hepatoblastoma
UMLS: C0206624
